GO term: tRNA import into mitochondrion
Species: Xenopus tropicalis
Database: Gene Ontology annotations
Description: The process in which a tRNA is transported from the cytosol into the mitochondrial matrix.
Identifier: GO:0016031
Synonyms: cytoplasmic tRNA import into mitochondria; cytoplasmic tRNA transport into mitochondrion; cytoplasmic tRNA, mitochondrial import
Parent terms: is a RNA import into mitochondrion; is a tRNA transport
Aspect: biological process
Evidence codes: IBA biological aspect of ancestor

Genes annotated directly (1):
- tomm20 (translocase of outer mitochondrial membrane 20 homolog): involved in, IBA
